Organism: Homo sapiens
Source: Enrichr library TISSUES Experimental 2025
Set type: genes or proteins expressed in a tissue or cell type
Resource: https://tissues.jensenlab.org/Search

Genes (1556):
AADACL2, AARS1, AASS, ABAT, ABCA10, ABCA8, ABCB1, ABCF3, ABCG8, ABHD14A-ACY1, ABHD16A, ABI2, ABLIM3, ACAA1, ACADVL, ACBD5, ACE2, ACO1, ACO2, ACOT2, ACOT9, ACOX2, ACRBP, ACSL1, ACSL3,
ACSM3, ACSM5, ACSS1, ACSS2, ACSS3, ACTR2, ACY1, ADAMTS20, ADD3, ADGRF4, ADH1B, ADH6, ADNP2, AFF1, AGGF1, AGL, AGMAT, AHCY, AHSA1, AICDA, AIFM1, AK3, AK4, AKAP11, AKAP12,
AKIRIN2, AKR1C3, AKR7A3, ALCAM, ALDH1A2, ALDH1L1, ALDH2, ALDH4A1, ALDH6A1, ALDH9A1, ALDOB, ALKBH5, ALMS1, ALYREF, AMACR, AMBP, AMDHD1, AMY1A, AMY1B, AMY1C, AMZ1, ANAPC13, ANK2, ANO6, ANO9,
ANP32B, ANPEP, ANTXR1, ANXA1, ANXA11, ANXA4, ANXA5, ANXA7, AOC1, AOX1, AP1G1, AP1M2, AP2A1, AP3D1, APEX1, APMAP, APOA1, APOA5, APOE, APOH, APOL5, APOLD1, APPL2, ARCN1, ARGFX,
ARGLU1, ARHGAP40, ARHGAP5, ARID1B, ARID2, ARL15, ARL6IP1, ARL8B, ARMCX6, ARPC1A, ARRDC4, ASAH1, ASAP1, ASB10, ASB11, ASB12, ASB4, ASB5, ASCL4, ASGR1, ASL, ASMT, ASTL, ATAD2, ATF5,
ATIC, ATL3, ATP1B1, ATP23, ATP2A3, ATP5F1A, ATP5ME, ATP5PB, ATP5PD, ATP5PO, ATP6V0A1, ATP6V0E1, ATP6V0E2, ATP6V1A, ATP6V1B2, ATRAID, ATXN10, AVPR1B, AZGP1, AZIN1, BASP1, BBOX1, BCAS2, BCLAF1, BEST2,
BEX3, BHLHA9, BHMT, BHMT2, BIRC7, BLCAP, BLVRB, BOD1, BPHL, BPIFB2, BPIFB6, BRD2, BRIX1, BRS3, BTAF1, BTG1, BTLA, BTNL2, BUB1, C1QL2, C1S, C2CD2, C4A, C4B, CA2,
CAB39, CABP2, CABYR, CACNA1F, CALHM3, CALR, CANX, CAPNS1, CAPRIN1, CAPZB, CARMIL1, CASP5, CAVIN1, CBLIF, CCAR1, CCDC112, CCDC124, CCDC180, CCDC42, CCDC6, CCIN, CCKAR, CCL16, CCL20, CCL25,
CCR9, CCT3, CCT4, CCT5, CCT7, CCT8, CD164, CD1C, CD247, CD300LD, CD5, CD52, CD6, CD9, CDC42BPB, CDC42SE1, CDC73, CEACAM18, CEBPB, CEP250, CEP43, CEP70, CES1, CFAP221, CFAP298,
CFAP299, CFAP70, CFAP92, CFHR1, CFL2, CHD4, CHMP2A, CHST15, CIB3, CIBAR1, CIRBP, CLASP2, CLEC3A, CLEC4D, CLIC1, CLOCK, CLPTM1, CLTC, CMTM2, CNDP2, CNN1, CNOT10, CNPY1, CNPY3, COL1A1,
COL4A2, COMT, COPA, COPB2, COPRS, COPS4, COPS6, CORO1C, COTL1, COX4I1, COX6B2, CPB1, CPE, CPNE3, CPSF7, CPT1B, CRAT, CREBL2, CREBRF, CREG2, CRHR2, CROCC2, CRYBG3, CRYL1, CS,
CSRNP2, CST9, CSTF2T, CTDSP2, CTLA4, CTNNAL1, CTSA, CTSD, CTSW, CUL3, CUZD1, CYB5A, CYB5D1, CYB5R2, CYB5R3, CYFIP1, CYFIP2, CYP11A1, CYP11B1, CYP11B2, CYP17A1, CYP27C1, CYP2B6, CYP2C8, CYP2C9,
CYP3A4, CYP4A11, CYP51A1, CYP8B1, DAOA, DAPL1, DARS2, DAZAP2, DBI, DBN1, DBNL, DBT, DCAF1, DCTN1, DCTN2, DCXR, DDAH1, DDB1, DDC, DDIT4, DDOST, DDX17, DDX20, DDX24, DDX27,
DDX39B, DDX3X, DDX4, DDX42, DDX46, DEFB116, DEFB126, DEK, DES, DGCR8, DHCR24, DHCR7, DHRS7, DHX15, DHX16, DHX8, DHX9, DMBX1, DNAJA1, DNAJB1, DNAJB11, DNASE1L3, DNMT1, DOC2B, DPM1,
DPPA3, DPYS, DPYSL2, DPYSL3, DQX1, DRD4, DSTN, DTX3L, DUOXA2, DUSP2, DYNC1H1, DYNC1LI2, DYNC2H1, DYNLL2, ECE1, ECH1, ECHS1, ECM2, EDF1, EEF2, EFHD1, EFHD2, EGR1, EHD3, EIF2S3,
EIF2S3B, EIF3A, EIF3B, EIF3CL, EIF3E, EIF3F, EIF3G, EIF3L, EIF3M, EIF4A2, EIF4A3, EIF4EBP3, EIF4G1, EIF4H, EIF5, ELAVL1, EMC1, ENO1, ENPP1, EPB41, EPB41L1, EPGN, EPHA6, EPHX1, EPM2AIP1,
EPS15, EREG, ERFE, ERLIN1, ERMP1, ERP29, ERP44, ESD, ESYT1, ETFDH, ETS1, ETV1, EVPLL, EXT1, EZR, FABP1, FABP3, FAH, FAHD1, FAM120AOS, FAM151A, FAM181A, FAM187B, FAM53C, FAM8A1,
FAR1, FAXDC2, FBN3, FBXL5, FBXO34, FCAMR, FCER2, FCRL3, FDFT1, FERMT3, FFAR3, FFAR4, FGD4, FGF12, FGF17, FGF18, FGF19, FGF3, FGF5, FGL2, FHL2, FHL5, FKBP2, FKBP3, FLOT1,
FMO1, FMO3, FNBP1, FOS, FOXB1, FOXD2, FOXE1, FOXI1, FOXK1, FSCN2, FSD2, FTL, FTO, FUS, FXYD1, G0S2, G6PC2, GABRA3, GABRA5, GABRB1, GADD45A, GALM, GANAB, GARS1, GATM,
GCC2, GDF6, GDI2, GFI1B, GFM1, GFRAL, GHSR, GJA1, GJD4, GK, GK2, GLDC, GLG1, GLO1, GLRX3, GLS2, GLYATL3, GLYR1, GMFB, GMFG, GNA13, GNAI2, GNAQ, GNL1, GNMT,
GNRH2, GOLGA2, GOLGA6L2, GOLIM4, GOT2, GPAM, GPBP1, GPR139, GPR149, GPR152, GPR171, GPR21, GPR31, GPR37L1, GPR45, GPR50, GPX4, GRAPL, GRIN2B, GSG1, GSR, GSTA1, GSTA2, GSTA4, GSTA5,
GSTO1, GTF2H5, GTF2I, GTF2IRD2B, GTF3A, GTF3C1, GYG1, GZMM, H1-0, H1-6, H2AC12, H2AP, H2BC5, H3-5, HADHA, HAGH, HAO2, HARS1, HBA2, HBG1, HBZ, HCLS1, HDAC2, HDAC9, HDGF,
HDGFL2, HDLBP, HEMGN, HERPUD2, HES3, HINT1, HLA-B, HLTF, HMGB1, HMGCS2, HMOX1, HMX2, HNRNPA1L2, HNRNPA2B1, HNRNPA3, HNRNPAB, HNRNPCL1, HNRNPD, HNRNPF, HNRNPH2, HNRNPH3, HNRNPK, HNRNPL, HNRNPLL, HNRNPM,
HNRNPU, HNRNPUL2, HOXA13, HOXA2, HOXB13, HPD, HPDL, HS3ST5, HSD11B1, HSD11B2, HSD17B10, HSD17B11, HSD17B6, HSP90AA1, HSP90AB1, HSP90B1, HSPA1A, HSPA1B, HSPA1L, HSPA5, HSPA8, HSPA9, HSPB9, HSPD1, HTATSF1,
HTN1, HTN3, HTR1B, HTRA3, HUS1B, HYAL3, HYOU1, IARS1, ID1, IDH1, IDH2, IDI1, IER2, IER3, IFI16, IFNA10, IFNA13, IFNA14, IFNA16, IFNA17, IFNA2, IFNA4, IFNA5, IFNA6, IFNA7,
IFNA8, IFNB1, IFNE, IFNL3, IFT122, IGSF10, IL17F, IL17RB, IL1RAPL1, IL25, IL2RA, IL36A, ILF2, ILF3, ILK, IMPA1, IMPDH2, INSC, IPO11, IQGAP1, ITGAV, ITGB1, ITIH2, ITIH3, ITIH6,
ITPR2, JAK1, JAZF1, JHY, JKAMP, JMJD8, KANK2, KANSL3, KARS1, KCNA10, KCNJ14, KCNJ15, KCNK17, KCNV1, KCTD12, KCTD20, KDM1A, KERA, KHDC1, KHDC3L, KHDRBS1, KHSRP, KIAA1210, KIAA2012, KIF5C,
KIFAP3, KLC4, KLF10, KLF2, KLF6, KLHL33, KLK10, KLK4, KNG1, KNL1, KPNA2, KPNA5, KPNB1, KRT12, KRT18, KRT2, KRT24, KRT26, KRT27, KRT28, KRT3, KRT33B, KRT35, KRT36, KRT37,
KRT38, KRT71, KRT74, KRT77, KRT83, KRT84, KRT85, KRTAP21-1, KRTAP21-3, KRTAP22-2, KRTAP23-1, KRTAP24-1, KRTAP25-1, KTN1, LACTB2, LANCL1, LANCL2, LAP3, LAPTM4B, LAPTM5, LARP1, LASP1, LBX1, LCE3D, LCE3E,
LCE4A, LCE5A, LCTL, LDHAL6B, LDOC1, LENEP, LEUTX, LHFPL3, LHFPL5, LHX3, LHX5, LIMD2, LKAAEAR1, LMAN1, LMAN1L, LMAN2, LMNA, LMO2, LMO7, LMOD1, LOC100288966, LOC112694756, LPO, LRIT2, LRPAP1,
LRPPRC, LRRC26, LRRC38, LRRC47, LRRC53, LRRC59, LSAMP, LSM14B, LTA4H, LYAR, LYG2, MACF1, MACROH2A1, MAGEB5, MAGED1, MAGEH1, MANF, MAP4, MARCHF10, MARCHF8, MARCKS, MARK2, MARS1, MAT1A, MAT2A,
MAT2B, MB, MBD3L3, MBD3L4, MBD3L5, MBTD1, MC5R, MCCC1, MCCC2, MCCD1, MCIDAS, MDC1, MDH1B, MDH2, MDM2, MED13, MFSD6, MGAT4D, MIER3, MINAR2, MIOS, MKKS, MLEC, MLIP, MMP12,
MMP26, MOK, MORC3, MORN2, MPEG1, MPRIP, MRC1, MRGPRD, MRGPRE, MRGPRG, MRO, MRPL46, MRPS22, MS4A10, MS4A14, MS4A18, MS4A6E, MSGN1, MSI2, MSL1, MTA2, MTCH1, MTMR10, MUC7, MUSTN1,
MX1, MYBPC3, MYF5, MYH10, MYH11, MYH13, MYOD1, NAA80, NAE1, NAGA, NAGK, NAP1L1, NAP1L3, NAPRT, NARS1, NCAM2, NCOA5, NCR2, NDRG1, NDUFA10, NDUFA5, NDUFA9, NDUFAF4, NDUFB10, NDUFB9,
NDUFS1, NDUFS2, NDUFV1, NDUFV2, NELFA, NELFCD, NELFE, NEU2, NFE2L1, NFE2L2, NFIX, NFS1, NFXL1, NIPSNAP1, NISCH, NKAIN2, NKTR, NKX2-1, NLRP9, NME2, NNMT, NODAL, NONO, NOP58, NOTO,
NPEPPS, NPIPA5, NPIPA8, NPIPA9, NPM1, NPS, NPSR1, NPVF, NPY2R, NQO2, NREP, NRP2, NSD1, NSG1, NSG2, NTMT1, NTMT2, NUB1, NUCB1, NUCB2, NUCKS1, NUDC, NUP155, NUP188, NUP214,
NUP58, NUP98, NYNRIN, OAT, OAZ1, OAZ3, OCIAD1, OCRL, ODAM, OGDHL, OLA1, OLFM1, OLFM4, OPTC, OR10A7, OR10D3, OR10G3, OR10K1, OR10Q1, OR10S1, OR10V1, OR10X1, OR10Z1, OR11H1, OR11H4,
OR13C3, OR1K1, OR1Q1, OR1S1, OR1S2, OR2K2, OR2M4, OR4C3, OR4C5, OR4D5, OR4F3, OR4K1, OR4K17, OR4X2, OR51B2, OR51F2, OR51G1, OR51M1, OR52I2, OR56B1, OR56B4, OR6B1, OR6C6, OR6K3, OR6N2,
OR7C2, OR8K1, OR8S1, OR8U3, OTOG, OTOP1, OTOR, OTOS, P2RY10, P2RY4, P4HB, PABPC1, PABPC3, PABPC4, PABPN1L, PACSIN2, PAFAH1B1, PAH, PAPOLA, PAPOLB, PAPSS2, PARK7, PARP3, PATE2, PATL2,
PAX4, PAX9, PBK, PBLD, PCBP1, PCBP2, PCCA, PCDH18, PCK2, PCM1, PCMTD2, PCNX1, PCSK4, PCSK7, PCYT1A, PCYT2, PDCD1, PDCD6IP, PDCD7, PDE6A, PDE6H, PDPR, PDS5B, PDXP, PDZK1,
PEAK3, PEBP1, PECR, PFKM, PFKP, PFN1, PGK2, PGM1, PGRMC1, PHB1, PHF13, PHYH, PIK3AP1, PIK3R2, PIK3R4, PILRB, PIPOX, PITX1, PIWIL2, PKDCC, PKM, PKP1, PLAAT5, PLEKHA7, PLGLB1,
PLGLB2, PLIN2, PLRG1, PLS3, PLSCR5, PLXNB2, PMCH, PNLIP, PNLIPRP1, PNN, PNOC, PNPLA8, PNPO, PNRC1, PNRC2, POGZ, POLR2B, PON1, PON2, PON3, POTEB, POU2AF1, POU3F3, PPA1, PPA2,
PPEF2, PPFIBP2, PPIB, PPIF, PPP1R15A, PPP1R15B, PPP2CA, PPP2CB, PPP2R1A, PPP3CB, PPP4R1, PPP6C, PPP6R1, PPT1, PRAC1, PRAME, PRB2, PRDM12, PRDM4, PRDX1, PRDX2, PREB, PRKAA1, PRKAR1A, PRKAR2B,
PRL, PRLH, PROKR1, PROX2, PRPF40A, PRR13, PRR23B, PRR23C, PRR32, PRRC2A, PRRC2B, PRSS16, PRSS53, PSMA3, PSMA4, PSMA5, PSMA6, PSMB1, PSMB2, PSMB3, PSMB7, PSMC1, PSMC2, PSMC3, PSMC5,
PSMD2, PSMD4, PSME1, PSME2, PSME3, PSPC1, PTBP1, PTCHD4, PTGDR2, PTGES3, PTGFRN, PTH2R, PTPN23, PURA, PVRIG, PYGL, QARS1, QDPR, QKI, QPRT, QRFP, RAB10, RAB11A, RAB18, RAB8A,
RABGAP1, RAD21, RALGAPA2, RALGPS2, RAN, RAP1B, RAPGEF5, RASSF8, RBBP7, RBM14-RBM4, RBM22, RBM25, RBM39, RBM44, RBM46, RBM4B, RBM5, RBMX, RCVRN, RDH16, REEP5, RESP18, RETNLB, RETSAT, RFPL4A,
RFPL4AL1, RFTN1, RGN, RGPD5, RGS2, RIC1, RIC8A, RLN3, RNASE4, RNASEK, RND1, RNF130, RNF148, RNF152, RNF168, RNF17, RNF19A, RNF20, RNF212B, RNF213, RNF214, RNF222, RNPEP, RPL10A, RPL11,
RPL12, RPL13A, RPL14, RPL18, RPL19, RPL23A, RPL26, RPL27, RPL32, RPL35A, RPL5, RPL6, RPL7, RPL9, RPLP0, RPN1, RPN2, RPS12, RPS13, RPS14, RPS15A, RPS16, RPS17, RPS18, RPS19,
RPS3, RPS3A, RPS4X, RPS5, RPS7, RPS9, RPSA, RRAGA, RRBP1, RSF1, RSRC2, RTCB, RTL4, RTN4, RTP2, RTRAF, S100A13, S100Z, S1PR5, SAMD15, SAMD7, SAMD8, SAMHD1, SARNP, SARS1,
SBDS, SBK2, SCAP, SCARB1, SCG2, SCN7A, SCRG1, SCYL1, SDF4, SEC11A, SEC16A, SEC24C, SEC31A, SEC61A2, SEC63, SEL1L, SELENBP1, SELENOO, SEM1, SEMG1, SEPTIN14, SEPTIN2, SEPTIN7, SEPTIN8, SEPTIN9,
SERBP1, SERPINA5, SERPINB6, SESTD1, SETD3, SF3A1, SF3A2, SF3B1, SF3B2, SFXN1, SFXN2, SFXN3, SGO2, SH3BP1, SHCBP1L, SHMT2, SHTN1, SIAE, SIN3A, SKOR1, SKP1, SLAMF7, SLC13A1, SLC15A5, SLC17A4,
SLC25A24, SLC25A27, SLC25A3, SLC27A5, SLC35F1, SLC35G5, SLC39A12, SLC3A1, SLC3A2, SLC52A1, SLC6A14, SLC7A10, SLMAP, SLURP1, SMARCD2, SMARCE1, SMCHD1, SMIM10, SMIM14, SMIM20, SMOC1, SMPD4, SMPX, SNAPC3, SNRNP200,
SNRPB2, SOD1, SON, SORBS2, SORD, SORT1, SOSTDC1, SOX5, SPAG11A, SPARC, SPARCL1, SPATS2L, SPDL1, SPDYC, SPDYE3, SPECC1L, SPESP1, SPINK6, SPSB1, SPTBN1, SPTBN2, SPTSSA, SQOR, SQSTM1, SRI,
SRP72, SRPK1, SRPRA, SRPRB, SRRM1, SRRM2, SRRT, SRSF1, SRSF4, SRSF6, SRSF9, SSBP1, SSRP1, SSX2IP, ST13, ST18, ST3GAL6, ST6GAL1, ST6GALNAC6, ST8SIA2, STAT1, STAT6, STAU1, STK31, STMN1,
STMN2, STRIP1, STRN3, STX12, STXBP1, SUB1, SUCLG1, SUGP2, SULT1A4, SUN2, SUPT16H, SYAP1, SYCP2, SYNM, SYNPO, SYNPO2, SYNPR, TAAR1, TAAR5, TACR3, TAF15, TAGLN, TALDO1, TANC2, TAS2R1,
TAS2R42, TBC1D13, TBC1D9B, TBCA, TBCB, TBCEL, TBX10, TBX22, TCEA1, TCEAL4, TCEAL9, TCF25, TDRD6, TDRKH, TECR, TEKT2, TEN1, TENM4, TENT5A, TEX14, TFG, TFR2, TG, TGM4, TGM5,
TGOLN2, TH, THRAP3, THRSP, THYN1, TIGIT, TINAG, TIPRL, TKT, TKTL1, TLX3, TM4SF4, TM9SF2, TM9SF3, TMBIM4, TMC3, TMED10, TMED4, TMEM106A, TMEM114, TMEM116, TMEM14B, TMEM150C, TMEM167A, TMEM174,
TMEM244, TMEM248, TMEM252, TMEM273, TMEM37, TMEM39A, TMEM52B, TMPRSS11B, TMT1A, TNFRSF13C, TNFRSF1A, TNFSF18, TNFSF8, TNPO1, TNXB, TP53I3, TP53TG3F, TPI1, TPM2, TPO, TRA2B, TRAP1, TRAPPC5, TRAPPC8, TREML4,
TRIB1, TRIM24, TRIO, TRIP10, TRIP12, TRIR, TROAP, TRPM7, TSACC, TSG101, TSHZ1, TTC12, TTC21A, TTLL12, TTYH2, TUFM, TXNDC5, TXNL4A, UBA2, UBA7, UBE4A, UBFD1, UBXN4, UCHL1, UCHL5,
UCN, UCP2, UGGT1, UGP2, UMAD1, UQCRC1, UQCRFS1, URAD, USO1, USP11, USP21, USP4, USP44, USP47, USP7, USP9X, UTRN, VAPA, VCF2, VCL, VCP, VDAC2, VIM, VPS26A, VPS29,
VPS35, VPS51, VSTM4, VSX2, WARS1, WASF2, WASHC4, WASHC5, WBP1L, WDR35, WDR47, WDR5, WDR62, WDR82, WDR90, WEE2, WNT5B, WNT7A, WSB2, WTIP, XBP1, XKRX, XPNPEP2, XRCC6, YBX1,
YBX2, YBX3, YPEL3, YTHDC1, YTHDF2, YWHAZ, ZACN, ZBED5, ZC3H18, ZDHHC22, ZDHHC9, ZFR, ZMAT4, ZMYM5, ZNF140, ZNF165, ZNF226, ZNF280A, ZNF280B, ZNF285, ZNF436, ZNF473, ZNF487, ZNF548, ZNF559,
ZNF638, ZNF775, ZNF837, ZRANB2, ZSWIM7, ZYX

Gene set: GLAND
